# mitotic cleavage furrow formation (GO:1903673)

Organism: Rattus norvegicus
Source: miEAA, GO Annotations indirect mature

microRNAs (2):
- rno-miR-133a-5p
- rno-miR-141-3p
